autosomal recessive limb-girdle muscular dystrophy type 2D
Xenopus tropicalis, Alliance of Genome Resources disease annotations

An autosomal recessive limb-girdle muscular dystrophy that has material basis in homozygous or compound heterozygous mutation in the alpha-sarcoglycan gene (SGCA) on chromosome 17q.

Identifier: DOID:0110278
Synonyms: adhalinopathies; alpha-sarcoglycanopathies; alpha-sarcoglycanopathy; DMDA2; Duchenne-like autosomal recessive muscular dystrophy type 2; LGMD2D
Parent terms: is a cardiomyopathy; is a autosomal recessive limb-girdle muscular dystrophy; is a Respiration Disorders
Evidence codes: IEA electronic annotation

Associated genes (2):
- sgca (sarcoglycan alpha): implicated via orthology, IEA based on SGCA (Hsa), Sgca (Mmu)
- dag1 (dystroglycan 1): implicated via orthology, IEA based on DAG1 (Hsa)
